GO term: egg coat
Species: Mus musculus
Database: Gene Ontology annotations
Description: A specialized extracellular matrix that surrounds the plasma membrane of the ovum of animals. The egg coat provides structural support and can play an essential role in oogenesis, fertilization and early development.
Identifier: GO:0035805
Parent terms: is a specialized extracellular matrix
Aspect: cellular component
Evidence codes: EXP inferred from experiment; IBA biological aspect of ancestor; IDA direct assay; IEA electronic annotation; ISO sequence orthology; ISS sequence or structural similarity

Genes annotated directly (4):
- Zp2 (zona pellucida glycoprotein 2): is active in, IBA | located in, EXP PMID:12799386; EXP PMID:17559063; EXP PMID:22472438; EXP PMID:3845123; 3 more
- Ovgp1 (oviductal glycoprotein 1): located in, IDA PMID:19808884
- Zp1 (zona pellucida glycoprotein 1): is active in, IBA | located in, ISS; IEA; ISO
- Zp3 (zona pellucida glycoprotein 3): is active in, IBA | located in, EXP PMID:19052627; ISS; IEA; ISO
